# Takotsubo Cardiomyopathy

Organism: Homo sapiens
Source: Enrichr library DisGeNET
Set type: genes associated with a disease
Resource: https://www.disgenet.org

Genes (13):
ADRB1, ADRB2, BAG3, CTRL, ESR1, ESR2, FMR1, FSD1, FSD1L, GRK5, LPA, SERPINE1, VWF
